FOXA2 (forkhead box A2)
Homo sapiens, ChEA3 tissue library, retina

Content: genes co-expressed with the factor in samples of this tissue

Co-expressed genes (300):
HOXC4, HOXB1, EPS8L3, TM4SF5, GPC3, RP4-801G22.2, UGT2B17, INS, OLFM4, CCKBR, HOXB8, ISOC1, PCDHB2, ISX, UGT2A3, TSPAN8, CLCA1, DRC1, RP11-533K9.3, OTC, AC005033.6, KCNH6, GPR50, FABP1, SI,
RPS26P5, FGB, FGG, RP11-350D17.3, ELOCP20, RP11-746M1.2, GUCA2A, AC009286.1, GSX1, AFP, RXFP3, ENPP7, PCDHA6, RP11-344E13.1, DNAJB3P, TBX10, PHOX2A, RP11-561C5.1, CRIP1P1, AC090774.2, TTLL8, CTD-2526A2.5, ZNF702P, NXPH4, EN2,
APOBEC1, PCDHB16, APOA4, THRB, CHRNA5, DMBT1, GNAI3, GNGT2, RAD1P2, PCDHGB6, CH17-8C20.5, ADAMDEC1, OLIG1, IFT57, AC000041.8, HOXA1, PPP1R17, NIFKP8, RP11-325K19.6, NTS, EIF2AK3, LL22NC03-24A12.9, RP4-595K12.2, TNXA, AMBN,
B3GAT2, PIP5K1A, ARID3B, PDE6H, BCRP9, RP11-540B6.3, CYP26B1, AC010525.5, RP11-156J23.1, TPRX1P1, POU3F4, NPFFR2, KLF2P1, HOXC5, EPCAM, PASD1, CNGA3, EGR2, DBX1, AC006994.3, INHBE, AGGF1P10, MUC13, RP4-743O11.1, HOXA4,
AC072052.7, TAFA4, EGFLAM, LMAN1L, RP11-655M14.14, STAT4, ASH2LP1, BRD9P1, RPL18P11, MT-ND2, RNF212, PRKCG, PAGE4, AIM2, PPP1R15B, GDPD1, PMM2P1, RNASEH1P1, OTOF, RP11-400G3.5, RP11-589M2.1, SUSD2, CDHR1, RGPD2, NPS,
C7orf33, HMGN1P32, HES2, AGR3, SERPINI2, GABRQ, OLIG3, SSX19P, TMEM31, RP11-135M8__A.1, ELAPOR2, SPTSSA, OOSP1P1, RP11-726G23.2, RP11-263F14.3, LMAN1, RP11-290L1.6, GLRA4, DHRS7, KCNK16, VN1R10P, RP11-160C18.2, TP53INP2, AC005777.3, MAOA,
SCG3, CLMN, RYBP, RP11-392L5.2, FZD10, MAS1LP1, CRISP3, RPGR, WASF3, RP11-775A1.2, CTD-2537I9.19, IFNL2, CFAP52, FGA, CH507-9B2.2, WBP1LP12, RPL34P22, PHF21B, PDHA1, IGHV2OR16-5, RD3, MEP1A, RP11-77P16.3, NFKBIZ, RABL3,
HOXA5, AC236040.1, RP11-377K22.2, SRMP1, RP11-495P10.4, RERG, SIM1, PSIP1, CLDN6, SIGLEC28P, ALDOB, CEBPG, CH17-38B12.4, RP11-645C24.6, HMGB3P13, CABP7, SSU72L4, GPR62, SSTR2, GPR15, RP11-492O8.1, RP11-78F17.3, BTNL3, APOA1, MCC,
UBE2DNL, EIF4EP4, CERKL, ACTRT2, FOXA3, RP11-25P11.2, MTND3P1, OR4G1P, TINCR, MRPL50P1, RP11-88I21.1, BMS1P9, VXN, RP1-188K17.2, PCDHA12, CFAP126, CHODL, PHGR1, SPATA46, NLK, RP1-154J13.2, LBX1, FNDC3CP, GREM2, GNG8,
FOXG1, RP11-20I20.1, PKIB, EVX1, PSKH2, SERAC1, RP6-149D17.1, SBK3, ARHGAP42, TATDN3, CDH17, RP11-83M16.4, RP11-737G21.1, RNF186, CH17-260O16.1, PRR15, RP3-406C18.1, OR4G3P, GPC5, ODAD4, RP11-206L10.2, TRPC5, CYCSP41, LIG4, KRT16P1,
SOX21, PRODH2, ICAM5, POM121L9P, TRAK2, CACNG6, GRK3, PPP2R5E, RP11-144G6.13, EVX2, RP11-379K17.5, SLC38A1, SMN1, LGALS9B, PPP1R2, RP11-440J4.2, AGR2, DLEC1P1, MREG, TKTL1, EIF5, PNLIPRP2, RP11-540B6.2, CTD-2207L17.1, RNY4P13,
TEX14, TFRC, MYO3B, GATA2, SPMIP10, PIERCE2, ASS1P1, IQCF4P, RP5-996D20.3, EAF2, APOC3, PLAAT1, CTD-2509G16.1, DCUN1D3, CRLF1, NPHS1, RP1-138B7.6, SKA2, CPT1B, AVPR2, IGFBPL1, RP1-4G17.5, KRT19P3, RP11-467I20.5, CTD-2564P9.3
